# GOBP_PROTEIN_EXPORT_FROM_NUCLEUS

Organism: Mus musculus
Source: MSigDB 2026.2.Mm, GO biological process

protein export from nucleus

Members (71):
1700009N14Rik, Adar, Ahcyl1, Ankle1, Anp32b, Bag3, Bard1, Calr, Camk1, Camk4, Cchcr1, Cdk5, Cdkn2a, Chchd4, Chp1, Cse1l, Csprs, Ctdspl2, Desi1, Egr2, Emd, Fam76b, Frat1, Frat2, Gas6,
Gsk3b, Hdac3, Hspa9, Ifi27, Mdm2, Mllt6, Nup160, Nup214, Nup88, Nutf2, Nxt1, Park7, Peg12, Pkd1, Ppm1a, Prkaca, Prkd1, Prpf4b, Ptpn11, Ptpn14, Ran, Ranbp17, Ranbp3, Ranbp3l, Rangap1,
Rapgef3, Rasl2-9, Rbm22, Sfn, Sirt6, Sirt7, Smurf1, Sp100, Strada, Stradb, Tgfb1, Tpr, Txn1, Uhmk1, Wipf1, Xpo1, Xpo4, Xpo5, Xpo6, Xpo7, Ywhae

Exact source: GO:0006611
